Benign Familial Hematuria 2
Rattus norvegicus, Rat Genome Database disease ontology annotations

A benign familial hematuria caused by heterozygous mutation in the COL4A3 gene on chromosome 2q36.

Identifier: DOID:9003097
Synonyms: BFH2
Parent terms: is a benign familial hematuria
Evidence codes: ISO sequence orthology

Genes annotated directly (1):
- Col4a3 (collagen type IV alpha 3 chain): ISO from OMIM; ISO from ClinVar PMID:12028435
